cyclic-nucleotide phosphodiesterase activity
Drosophila melanogaster, Gene Ontology annotations

Catalysis of the reaction: a nucleoside cyclic phosphate + H2O = a nucleoside phosphate.

Identifier: GO:0004112
Parent terms: is a phosphoric diester hydrolase activity
Child terms with annotated genes: 3',5'-cyclic-nucleotide phosphodiesterase activity (6)
Aspect: molecular function
Evidence codes: IBA biological aspect of ancestor; IDA direct assay

Genes annotated directly (2):
- CG16717 (uncharacterized protein): enables, IDA PMID:37733787; IBA
- pn (prune): enables, IDA (part of negative regulation of cAMP/PKA signal transduction; occurs in mitochondrial matrix) PMID:25648146

Further genes annotated to more specific terms (6):
- Pde8 (Phosphodiesterase 8)
- Pde6 (Phosphodiesterase 6)
- Pde1c (Phosphodiesterase 1c)
- Pde9 (Phosphodiesterase 9)
- dnc (dunce)
- Pde11 (Phosphodiesterase 11)
